# IRF8-22096565-A-GC-B-HUMAN

Organism: Homo sapiens
Source: Harmonizome dataset ChEA Transcription Factor Binding Site Profiles
Set type: transcription factor binding site profile
Association: gene-transcription factor binding site profile associations from low-throughput or high-throughput transcription factor functional studies
Measurement: association by data aggregation

Genes (186):
ABCB7, ACP2, ACY3, ADCY7, ADH6, ADORA3, AFF3, ANAPC1, ANG, APOBEC3B, APOL1, APOL2, APOL3, APOL6, ARID5B, ARPP21, ATP6V1G3, AZI2, BANK1, BCAP31, BIN2, BLNK, BTAF1, C21orf91, C2CD2,
CA7, CARM1, CASP7, CD37, CD74, CHMP1B, CHRNA6, CIITA, CLEC7A, CLECL1, COPB1, COX14, CPQ, CSTF2T, CTRL, CTSZ, DBF4B, DGKA, DGLUCY, DHRS4, DHX58, DNPEP, EBPL, EPSTI1, ERAP1,
ERAP2, ETV6, FAM111A, FANCF, FCRLB, FKBP11, FLT3LG, FXYD7, GABPB1-IT1, GABPB2, GANC, GNA13, GORASP1, GPR18, HERC1, HERPUD1, HEXD, HLA-B, HLA-C, HLA-DRA, HOXC8, IFI35, IFI6, IFIH1, IFIT2,
IFIT3, IFIT5, INHBA, IRF9, ISG15, ITGA10, KARS1, KLF12, LGALS8, LIPA, LMO2, LNPEP, LOC390760, LOC554174, LRRC27, LSP1, LSR, LY86, MEF2D, MOV10, MPEG1, MS4A1, MX2, MYL4, N4BP2L1,
N4BP2L2, NBN, NCF4, NEK8, NFKBIZ, NR1H3, OAS1, OAS3, PCNA, PCYT2, PDLIM2, PER1, PNKD, POLD4, PPFIBP1, PPFIBP2, PSMA3, PSMB10, PSMB8, PSMB9, PUS7, PYM1, RAD51B, RBCK1, RESF1,
RIGI, RNASE4, RNF216, RPL27A, RREB1, RTP4, RUNX1, SAMD9, SCAMP1, SCAMP4, SDSL, SECTM1, SLC15A3, SLC23A2, SLC25A30, SLC2A5, SMG7, SP100, SPAG9, SPG21, SPIB, SPTBN1, SPTLC3, STAT2, SUN3,
SYTL1, TAP1, TAP2, TAPBP, TARS2, TBC1D1, TBC1D4, TBX1, TERF2IP, TLCD1, TLR4, TMEM116, TMEM62, TMEM87A, TOR1AIP1, TOR1AIP2, TRA, TREX1, TRIM21, TRIM38, TSLIG3B, TTC21A, UBC, UBE2L6, UMODL1,
VPS13C, WASHC4, WBP4, WDFY4, WSB2, ZC2HC1A, ZC3HAV1, ZCWPW2, ZFYVE26, ZNF41, ZNF490

Study: PMID:22096565
